Gene set: Glioblastoma
Species: Homo sapiens
Database: Enrichr library DisGeNET
Set type: genes associated with a disease
Resource: https://www.disgenet.org

Genes (1935):
DELEC1, SEPTIN14, SEPTIN4, SEPTIN7, A1BG, AAVS1, ABCB1, ABCB6, ABCC1, ABCC3, ABCC4, ABCC5, ABCG2, ABHD5, ABL1, ACE, ACKR3, ACOT7, ACP3, ACSL5, ACTB, ACTBL2, ACTG1, ACTG2, ACTL8,
ACTR3, ADA, ADAM10, ADAM12, ADAMTS1, ADAMTS4, ADAMTS5, ADARB1, ADARB2, ADGRB1, ADGRE2, ADGRE5, ADI1, ADIPOQ, ADIPOR1, ADIPOR2, ADM, ADRA1A, ADRA2B, AEBP1, AGAP2, AGO2, AGRP, AGT, AGXT,
AHI1, AHR, AHSA1, AHSG, AICDA, AIF1, AIFM1, AIM2, AIMP1, AIMP2, AJAP1, AKR1B1, AKR1B10, AKT1, AKT2, AKT3, ALCAM, ALDH3A1, ALG2, ALK, ALKBH2, ALOX5, ALPI, AMH, AMOT,
AMOTL2, ANG, ANGPT1, ANGPT2, ANGPT4, ANGPTL2, ANGPTL4, ANKRD36B, ANKS4B, ANOS1, ANP32B, ANXA1, ANXA2, ANXA5, ANXA7, APAF1, APC, APEX1, APOA1, APOBEC3A, APOBEC3A_B, APOD, APOE, APP, APPL2,
APRT, APTX, AQP1, AQP4, AQP9, AR, ARAF, AREG, ARF4, ARHGAP1, ARHGAP21, ARHGAP24, ARHGAP26, ARHGEF2, ARHGEF26, ARHGEF7, ARR3, ARRB1, ASAP1, ASAP2, ASCL1, ASIC1, ASIC2, ASL, ASPM,
ASS1, ATAD3C, ATF1, ATF3, ATF5, ATF6, ATG7, ATM, ATMIN, ATN1, ATP1B2, ATP23, ATP5F1A, ATP5F1B, ATP6V0A2, ATP7B, ATR, ATRX, AURKA, AURKB, AXIN2, AXL, B3GNT5, BAALC, BAAT,
BACE1, BAD, BAG1, BAG3, BAK1, BATF2, BAX, BBC3, BCAN, BCAR1, BCAT1, BCCIP, BCHE, BCL2, BCL2L1, BCL2L11, BCL2L12, BCL2L13, BCL2L2, BCL2L2-PABPN1, BCL6, BCOR, BCR, BDH2, BDNF,
BHLHE40, BIRC3, BIRC5, BMAL1, BMI1, BMP1, BMP2, BMP4, BMP7, BMPR1B, BMX, BNIP3, BRAF, BRCA1, BRCA2, BRCC3, BRD2, BRD4, BRS3, BSG, BTBD2, BTF3, BTG2, BTK, BTRC,
BUB1, BUB1B, BUB3, C20orf181, C4BPA, CA9, CACNA1F, CALCRL, CALM1, CALM2, CALM3, CALR, CAMK2G, CAMTA1, CAPG, CAPN2, CAPNS1, CARD14, CASP1, CASP2, CASP3, CASP7, CASP8, CASP9, CASR,
CAST, CASZ1, CAV1, CAV2, CAVIN1, CBFA2T2, CBL, CBLL2, CBS, CBX7, CCDC26, CCL2, CCL22, CCL3, CCL4, CCL5, CCN1, CCN2, CCN3, CCN4, CCNA2, CCNB1, CCND1, CCND2, CCND3,
CCNE1, CCNG2, CCNO, CCR1, CCR10, CCR2, CCR5, CD109, CD14, CD151, CD24, CD248, CD274, CD276, CD28, CD34, CD36, CD38, CD44, CD46, CD47, CD53, CD63, CD69, CD70,
CD74, CD79B, CD9, CD93, CDC123, CDC14B, CDC20, CDC25B, CDC42, CDH11, CDH13, CDH19, CDH2, CDH5, CDK1, CDK15, CDK16, CDK2, CDK20, CDK3, CDK4, CDK5, CDK6, CDK7, CDK9,
CDKL1, CDKN1A, CDKN1B, CDKN1C, CDKN2A, CDKN2B, CDKN2C, CDKN3, CDO1, CDR1, CDS1, CDSN, CDX2, CEACAM5, CEBPB, CEBPD, CENPU, CEP350, CERS2, CFH, CFLAR, CH25H, CHAF1A, CHD4, CHEK2,
CHI3L1, CHST15, CHSY1, CHTOP, CHUK, CIB1, CIC, CILK1, CITED4, CLDN1, CLN3, CLTC, CLU, CMA1, CMAS, CMTM1, CMTM2, CMTM3, CMTM4, CNBP, CNDP1, CNOT1, CNP, CNTF, CNTN2,
COL11A1, COL11A2, COL16A1, COL18A1, COL4A1, COL4A3, COMMD3-BMI1, COPS6, CORO1C, COX8A, CPB2, CPE, CPEB1, CPT1A, CPT1C, CREB1, CREB3L2, CREBBP, CRH, CRIPTO, CRIPTO3, CRISP2, CRISPLD2, CRK, CRLF3,
CRTC2, CRYAB, CRYZ, CSE1L, CSF1R, CSF2, CSF3, CSHL1, CSNK2A1, CSNK2A2, CSPG4, CST3, CSTA, CSTB, CTAG1A, CTAG1B, CTCF, CTCFL, CTLA4, CTNNA1, CTNNA3, CTNNB1, CTNND2, CTSB, CTSD,
CTSK, CTSL, CTSS, CUL3, CX3CR1, CXADR, CXADRP1, CXCL10, CXCL11, CXCL12, CXCL6, CXCL8, CXCR1, CXCR2, CXCR3, CXCR4, CXCR6, CYB561, CYB5R2, CYBB, CYC1, CYGB, CYP19A1, CYP27B1, CYP2A7,
CYP2B6, CYP2E1, CYP4B1, D2HGDH, DAP3, DAPK1, DAXX, DBH, DBN1, DBT, DCBLD2, DCC, DCHS1, DCN, DCT, DCTN4, DCTN6, DCUN1D1, DCX, DDB2, DDIT3, DDR1, DDX56, DDX6, DECR1,
DEFB126, DEK, DEPP1, DES, DGKA, DGKI, DHPS, DIABLO, DIRAS1, DKK1, DKK3, DLD, DLG3, DLGAP3, DLK1, DLL3, DLL4, DLX2, DMBT1, DMC1, DMXL1, DNER, DNM2, DNMT1, DNMT3A,
DOCK1, DOCK7, DOCK9, DOHH, DPP3, DPYSL4, DPYSL5, DRAM1, DRD2, DSTN, DTX1, DUOX1, DUOXA1, DUSP1, DUSP26, DUSP4, DUSP6, DVL2, DYRK1A, E2F1, E2F3, EBF3, EBI3, EBP, ECE1,
ECHS1, ECT2, EDN1, EDN3, EDNRA, EDNRB, EEF1A2, EEF2, EEF2K, EFEMP1, EFNB1, EFNB2, EFNB3, EGF, EGFR, EGLN1, EGR1, EIF2AK2, EIF3A, EIF3E, EIF4E, EIF4EBP1, EIF5A, EIF5A2, ELAVL1,
ELAVL2, ELF4, ELK1, ELK4, EMC10, EMC6, EMP2, EMP3, ENDOG, ENG, ENO1, ENO2, ENPEP, ENPP1, ENTPD5, EP300, EPAS1, EPHA1, EPHA2, EPHA3, EPHA4, EPHA7, EPHA8, EPHB2, EPM2A,
EPO, EPS8, ERBB2, ERBB3, ERBB4, ERCC1, EREG, ERN1, ERRFI1, ERVH-4, ERVK-11, ERVK-19, ERVW-1, ESPL1, ESR1, ETFA, ETS1, ETS2, ETV4, EVA1A, EXOSC3, EXTL3, EZH2, EZR, F2R,
F2RL1, F3, FABP5, FABP7, FADD, FAM107A, FAP, FAS, FASLG, FAT1, FBXW7, FCGR3A, FCGR3B, FCGRT, FECH, FERMT3, FGF13, FGF2, FGF5, FGF7, FGF9, FGFR1, FGFR2, FGFR3, FGFR4,
FHL1, FHL2, FHL5, FLNB, FLT1, FLT3LG, FLT4, FN1, FNDC3B, FOCAD, FOLH1, FOLH1B, FOS, FOSB, FOSL1, FOSL2, FOXC2, FOXG1, FOXM1, FOXO1, FOXO3, FOXP1, FOXP3, FPR1, FRAT1,
FRZB, FSD1, FSD1L, FSTL1, FTL, FUT3, FUT4, FYN, G6PC1, GAB1, GABPA, GABRA1, GADL1, GAL, GALR1, GALR2, GAPDH, GAS5, GAST, GATA3, GATA5, GATA6, GATM, GBP1, GCFC2,
GCLC, GCLM, GDE1, GDF15, GDNF, GFAP, GFM1, GGH, GGT7, GHRH, GHRHR, GJA1, GJB6, GKN1, GLB1, GLI1, GLI2, GLI3, GLIPR1, GLIS2, GLS, GLS2, GLUL, GML, GNB3,
GNL3, GNRH1, GOLGA4, GOLPH3, GOPC, GORASP1, GPC1, GPM6B, GPNMB, GPR26, GPR42, GPS1, GPS2, GPX3, GRAP2, GRIA1, GRIA2, GRIA4, GRK3, GRM2, GRN, GRP, GRPR, GSC, GSK3B,
GSN, GSR, GSTK1, GSTM1, GSTP1, GSTT1, GTF2H1, H2AX, H3-3A, H3C2, H4C1, H4C11, H4C12, H4C13, H4C14, H4C15, H4C16, H4C2, H4C3, H4C4, H4C5, H4C6, H4C8, H4C9, HARS2,
HAUS5, HBEGF, HCAR3, HDAC4, HDAC6, HDAC7, HDAC9, HEATR1, HEPACAM, HES1, HEY1, HFE, HGF, HGFAC, HHIP, HIF1A, HIF1AN, HILPDA, HK1, HK2, HLA-A, HLA-B, HLA-C, HLA-DPB1, HLA-DRA,
HLA-DRB1, HLA-E, HLA-G, HM13, HMGA1, HMGA2, HMGB1, HMGB2, HMMR, HMOX1, HMOX2, HNF1A, HNRNPA1, HNRNPA1P10, HNRNPA2B1, HOPX, HOTAIR, HOXA10, HOXA11, HOXA11-AS, HOXA13, HOXA9, HOXA@, HOXB7, HOXD9,
HP, HPGD, HPGDS, HPLH1, HPR, HPSE, HRAS, HRG, HRK, HSDL2, HSF1, HSP90AA1, HSP90B1, HSPA1A, HSPA1B, HSPA4, HSPA5, HSPA8, HSPB1, HSPB2, HSPB3, HSPB8, HSR, HTC2, HTR7,
HYOU1, IAPP, IARS1, ICAM1, ID2, ID4, IDH1, IDH2, IDUA, IFI27, IFIH1, IFN1@, IFNA1, IFNA13, IFNA17, IFNA2, IFNB1, IFNG, IFT57, IGF1, IGF1R, IGF2, IGF2BP2, IGFBP1, IGFBP2,
IGFBP3, IGFBP4, IGFBP5, IGFBP7, IGSF8, IKBKB, IKBKE, IL10, IL13, IL13RA2, IL15, IL16, IL17A, IL17B, IL17C, IL18R1, IL1A, IL1B, IL1RN, IL2, IL20, IL21, IL22, IL24, IL2RA,
IL34, IL4, IL4R, IL6, ILK, IMMP2L, IMP3, INA, ING1, ING4, INPP5K, INPPL1, INSM1, INSR, INTS6, IRF1, IRF3, IRF7, IRF9, IRS1, IRS2, ISG20, ITCH, ITGA3, ITGA5,
ITGA6, ITGA7, ITGAV, ITGB1, ITGB3, ITGB4, ITK, ITSN1, JAG1, JAG2, JAK2, JUN, JUNB, JUND, KAT2B, KAT5, KBTBD7, KCNA3, KCNA5, KCNH1, KCNH2, KCNH4, KCNH8, KCNJ3, KCNK9,
KDM1B, KDM5A, KDM6B, KDR, KHDRBS1, KHSRP, KIF11, KIF14, KIF20B, KIF3A, KIF5B, KIF5C, KIR2DS2, KIT, KITLG, KLF4, KLF6, KLF8, KLF9, KLK6, KLRC4-KLRK1, KLRK1, KMT2B, KMT2D, KMT2E,
KPNA2, KRAS, L1CAM, L2HGDH, LAMA1, LAMA2, LAMA3, LAMC1, LAMC2, LAMP1, LANCL2, LARP4B, LAT, LCN2, LDHA, LDLR, LEF1, LEP, LEPR, LGALS1, LGALS3, LGI1, LGR5, LHFPL3, LIF,
LIFR, LIG4, LILRB1, LIMK1, LIN28A, LINC00663, LINC01194, LMLN, LMNA, LMO2, LNX1, LOC100505909, LOC101930123, LOX, LPAR2, LRG1, LRIG1, LRIG2, LRIG3, LRP1, LRP6, LRRC4, LRRFIP1, LRRN2, LSAMP,
LTBP4, LY96, LYN, LZTR1, MAD1L1, MAF1, MAGEA1, MAGEA2, MAGED4, MAGED4B, MAGT1, MAK16, MALAT1, MALT1, MAOB, MAP2K1, MAP2K3, MAP2K6, MAP2K7, MAP3K11, MAP3K14, MAP3K20, MAP3K21, MAPK1, MAPK11,
MAPK14, MAPK3, MAPK8, MAPK9, MAPKAP1, MAPKAPK2, MARCKSL1, MARK2, MARK4, MAST2, MATK, MAZ, MBD2, MBP, MBTPS1, MCAT, MCL1, MCRS1, MCTS1, MDH1, MDK, MDM2, MDM4, ME1, MEFV,
MELK, MERTK, MET, METAP2, MGMT, MGP, MGR3, MIA, MIB1, MIF, MIIP, MIR100, MIR106A, MIR10A, MIR10B, MIR1224, MIR125A, MIR125B2, MIR127, MIR1275, MIR1288, MIR129-1, MIR130A, MIR132, MIR134,
MIR135B, MIR137, MIR139, MIR141, MIR142, MIR143, MIR144, MIR145, MIR146A, MIR146B, MIR148A, MIR149, MIR150, MIR152, MIR154, MIR155, MIR17, MIR17HG, MIR181C, MIR181D, MIR182, MIR183, MIR18A, MIR1908, MIR190A,
MIR193B, MIR195, MIR196B, MIR198, MIR199A1, MIR199A2, MIR200C, MIR203A, MIR205, MIR20A, MIR21, MIR210, MIR211, MIR212, MIR215, MIR219A1, MIR22, MIR221, MIR222, MIR223, MIR224, MIR23A, MIR25, MIR27A, MIR296,
MIR297, MIR299, MIR29A, MIR29B1, MIR29B2, MIR29C, MIR302D, MIR30A, MIR30B, MIR31, MIR3189, MIR320A, MIR326, MIR328, MIR330, MIR331, MIR338, MIR340, MIR34A, MIR363, MIR376A1, MIR377, MIR381, MIR3908, MIR409,
MIR425, MIR4284, MIR429, MIR431, MIR4484, MIR449A, MIR451A, MIR455, MIR485, MIR486-1, MIR491, MIR506, MIR517C, MIR518B, MIR520B, MIR542, MIR577, MIR582, MIR603, MIR613, MIR622, MIR648, MIR663A, MIR7-1, MIR7-2,
MIR7-3, MIR873, MIR92B, MIR99A, MIRLET7B, MKI67, MKS1, MLH1, MMP1, MMP12, MMP13, MMP14, MMP15, MMP16, MMP19, MMP2, MMP24, MMP25, MMP28, MMP3, MMP9, MMRN1, MPEG1, MPG, MPL,
MPRIP, MPZL2, MRC1, MRPL28, MRPS30, MSC, MSH2, MSH3, MSH4, MSH6, MSI1, MSMB, MSN, MST1, MSX1, MT-CO2, MT1E, MTAP, MTDH, MTG1, MTHFR, MTOR, MTPAP, MTR, MTRR,
MTTP, MUL1, MVP, MXD1, MXD4, MXI1, MYB, MYC, MYCN, MYD88, MYRIP, NAA30, NAMPT, NANOG, NANS, NAP1L1, NAPRT, NAPSA, NAT2, NBN, NCAM1, NCKIPSD, NCOR1, NCOR2, NCR1,
NCR3, NDN, NDRG1, NDRG2, NDRG4, NDUFA13, NEDD9, NEFL, NEK8, NEO1, NES, NEU1, NEU3, NEU4, NEURL1, NF1, NF2, NFATC2, NFE2L2, NFIA, NFKB1, NFKBIA, NGB, NGF, NHERF1,
NKD2, NKIRAS2, NLK, NLRP2, NME3, NMI, NMS, NNMT, NOLC1, NOP53, NOS1, NOS2, NOTCH1, NOTCH2, NOTCH3, NOX1, NOX4, NOX5, NPAS2, NPAS3, NPM1, NPTX2, NPY, NQO1, NR1I2,
NR1I3, NR2E1, NR4A1, NRAS, NREP, NRG1, NRP1, NRP2, NT5C2, NTN1, NTN4, NTRK1, NTS, NTSR1, NUCLEOLIN, NUDT21, NUMB, NUP43, NUP62, NUP98, NXT1, OCA2, OGA, OIP5, OLIG1,
OLIG2, OPCML, OPN1SW, OPTN, ORAI1, OSM, OSMR, OTUD4, PABPC1, PAEP, PAK1, PAK4, PAM, PANK2, PAPOLA, PARD3, PARP1, PARP3, PAX5, PAX6, PAX7, PBK, PCBP2, PCLAF, PCNA,
PCSK6, PCYT1A, PDAP1, PDCD10, PDCD4, PDE12, PDE1C, PDE3B, PDE4D, PDGFA, PDGFB, PDGFRA, PDGFRB, PDIK1L, PDK1, PDK3, PDLIM1, PDLIM5, PDPN, PEA15, PECAM1, PEDS1, PEDS1-UBE2V1, PER3, PFKFB3,
PFKM, PFN1, PGF, PGR, PHF20, PHF3, PHF6, PHLDA2, PHLDB1, PHLPP1, PI15, PI3, PI4K2A, PIAS3, PICK1, PID1, PIK3C3, PIK3CA, PIK3CB, PIK3CD, PIK3CG, PIK3R1, PIK3R2, PIM1, PIM3,
PIN1, PIWIL1, PKD1, PKD2, PKLR, PKM, PKMYT1, PLAAT4, PLAU, PLAUR, PLCG1, PLD2, PLEC, PLEK, PLEKHB1, PLEKHM2, PLG, PLK1, PLK2, PLK5, PLPP3, PLXDC1, PLXNA2, PLXNA4, PML,
PMS2, PNO1, PNOC, PNP, PODXL, POLD1, POLDIP2, POLE, POLK, POLL, POLR3B, POMGNT1, PON2, POTEF, POTEKP, POTEM, POU2F1, POU5F1, PPARA, PPARG, PPIA, PPIB, PPP1CA, PPP1R12C, PPP1R13B,
PPP1R13L, PPP1R1A, PPP3CA, PPT1, PRAP1, PRDX1, PRDX2, PRELP, PRIMA1, PRKAA1, PRKAA2, PRKAB1, PRKACG, PRKAR1A, PRKCA, PRKCD, PRKCE, PRKCI, PRKCZ, PRKD1, PRKD2, PRKDC, PRKN, PRMT1, PRMT5,
PRMT8, PRNP, PROCR, PROM1, PRPS1, PRRT2, PRSS55, PSD, PSD3, PSMA5, PSMB9, PSMC6, PSMD2, PSMD9, PTBP1, PTBP2, PTCH1, PTEN, PTENP1, PTGDS, PTGS1, PTGS2, PTK2, PTK2B, PTN,
PTPA, PTPN11, PTPN2, PTPRD, PTPRZ1, PVR, PWAR1, PYCARD, PYGO2, RAB25, RAB3GAP1, RAB8A, RABGEF1, RAC1, RACK1, RAD51, RAD51B, RAF1, RALBP1, RAMP3, RANBP2, RAP1A, RARG, RARRES2, RASD1,
RASGRF1, RASGRP3, RASL10A, RASSF1, RASSF10, RB1, RB1CC1, RBBP4, RBBP5, RBL2, RBM14, RBMS3, RBPJ, RCAN1, RECK, RECQL, RECQL4, REG3A, RELA, REN, REST, REV3L, RFC4, RFX1, RHOA,
RHOB, RHOC, RHPN2, RIGI, RINT1, RIOK1, RIOK2, RIPK1, RMC1, RMDN1, RMDN2, RMDN3, RNASE3, RND3, RNF135, RNF139, RNF19A, RNF41, RNR2, ROBO1, ROBO3, ROCK1, ROCK2, ROMO1, ROR2,
ROS1, RPL36A, RPS11, RPS15, RPS15A, RPS20, RPS27, RPS6KB1, RRAD, RRAS, RRBP1, RREB1, RSU1, RTEL1, RTKN, RUNX1, RUNX2, RUNX3, S100A1, S100A10, S100A4, S100A6, S100A9, S100B, S1PR1,
S1PR5, SAI1, SALL2, SALL4, SAMSN1, SART1, SAT1, SCAP, SCG5, SCGB3A1, SCNN1A, SCO1, SEC14L2, SEL1L, SELP, SEMA3B, SEMA3D, SEMA3E, SEMA6A, SERP1, SERPINA3, SERPINB1, SERPINE1, SERPINE2, SERPINF1,
SERPINI1, SESN2, SETD2, SFRP1, SFRP2, SFRP4, SGK1, SGSM3, SH3GL2, SHC1, SHC3, SHH, SIM2, SIRPA, SIRT1, SIX3, SKI, SKP2, SLAMF1, SLC12A2, SLC12A9, SLC16A1, SLC16A3, SLC16A4, SLC17A5,
SLC17A7, SLC18A1, SLC1A1, SLC22A3, SLC25A16, SLC26A3, SLC27A3, SLC2A1, SLC2A14, SLC2A3, SLC2A4RG, SLC37A4, SLC38A3, SLC3A2, SLC4A1, SLC52A2, SLC5A5, SLC67A1, SLC7A11, SLC7A13, SLC7A4, SLC7A5, SLC9A1, SLC9A9, SLCO6A1,
SLFN5, SLIT2, SMAD1, SMAD2, SMAD3, SMARCA1, SMARCA2, SMARCA4, SMARCAL1, SMARCB1, SMC1A, SNAI2, SNED1, SNHG7, SNORD14C, SNORD14D, SNORD14E, SNORD15A, SNORD35B, SNORD76, SNW1, SOAT1, SOCS1, SOCS3, SOD1,
SOD2, SOS1, SOX11, SOX17, SOX2, SOX4, SOX9, SP1, SP100, SPARC, SPAST, SPG7, SPHK1, SPHK2, SPHKAP, SPINT1, SPINT2, SPOCK1, SPP1, SPPL3, SPZ1, SQSTM1, SRC, SREBF1, SRPK1,
SRRM2, SSBP2, SST, SSTR4, ST13, STAG2, STAT1, STAT2, STAT3, STAT5A, STAT5B, STAT6, STIM1, STIM2, STIP1, STK17A, STMN3, STS, STX1A, SUB1, SUGP1, SULT1A1, SUMO1, SUZ12, SYBU,
SYNM, SYP, SYT1, SYT7, TAC1, TACC3, TACR1, TAFAZZIN, TAM, TAP1, TAPBP, TASP1, TAT, TAX1BP3, TBC1D9, TBPL1, TCF4, TCFL5, TCHP, TCN2, TCTN1, TEAD1, TENM1, TENT4A, TEP1,
TERF1, TERF2, TERF2IP, TERT, TES, TET1, TET3, TF, TFAP2A, TFEB, TFPI2, TGFA, TGFB1, TGFB2, TGFB3, TGFBI, TGFBR1, TGFBR2, TGM2, THBS1, THEM4, TICAM2, TIGAR, TIMP1, TIMP2,
TIMP3, TIMP4, TIPARP, TK1, TKTL1, TLK1, TLR3, TLR4, TLR9, TM7SF2, TMED7, TMED7-TICAM2, TMEM18, TMPRSS13, TMSB4X, TNC, TNF, TNFAIP3, TNFRSF10A, TNFRSF10B, TNFRSF11A, TNFRSF12A, TNFRSF19, TNFRSF1A, TNFRSF6B,
TNFRSF9, TNFSF10, TNFSF12, TNFSF12-TNFSF13, TNFSF13, TNFSF4, TNKS, TNR, TNS1, TNS2, TOP1, TOP2A, TP53, TP53BP1, TP73, TPM3, TPP1, TPR, TPX2, TRADD, TRAF1, TRAF2, TRAF6, TRAM1, TRAP,
TRBV20OR9-2, TREM2, TRH, TRIM13, TRIM24, TRIM3, TRIM8, TRIO, TRIP6, TRIT1, TRMT6, TRMT61A, TRP-AGG2-6, TRPC6, TRPM7, TRPV1, TRPV2, TSC1, TSGA13, TSPAN31, TSPO, TTK, TUB, TUBB3, TUBGCP2,
TUBGCP3, TUSC2, TUSC3, TXN, TYMP, TYMS, TYR, TYROBP, TYRP1, UBE2C, UBE2S, UBE2V1, UCN, UGCG, UHRF1, ULK2, ULK3, UNG, UPRT, UQCRFS1, USP10, USP15, USP48, USP5, USP8,
USP9X, VAT1, VAV3, VCAM1, VDAC1, VDR, VEGFA, VEGFC, VEGFD, VIM, VPS11, VPS51, VSNL1, VTI1A, VTN, WDR11, WEE1, WIF1, WLS, WNK1, WNK2, WNT3A, WNT5A, WT1, WTAP,
WWOX, WWTR1, XAF1, XAGE3, XIAP, XIST, XPC, XRCC1, XRCC3, XRCC6, XRCC6P5, YAP1, YBX1, YEATS4, YES1, YY1, YY1AP1, ZBTB16, ZBTB18, ZBTB35, ZBTB7A, ZEB1, ZEB2, ZFHX4, ZFP36,
ZFP57, ZHX1, ZNF217, ZNF253, ZNF436, ZNF569, ZNF629, ZNF654, ZNF763, ZNRD2
